# early-childhood-onset neurodegeneration with retinitis pigmentosa, sensorineural hearing loss, and demyelinating peripheral neuropathy

Organism: Homo sapiens
Source: Alliance of Genome Resources disease annotations
Evidence codes: IAGP association of genotype and phenotype

A neurodegenerative disease characterized by onset in early childhood of progressive walking difficulties, progressive visual impairment and blindness due to retinitis pigmentosa, sensorineural hearing loss, demyelinating peripheral neuropathy, and severely impaired intellectual development with poor or absent speech that has material basis in homozygous mutation in the KLC4 gene on chromosome 6p21.

Associated genes (1):
- KLC4 (kinesin light chain 4): implicated, IAGP

Identifier: DOID:0070806
Synonyms: CONDRHN; NEURODEGENERATION, EARLY-CHILDHOOD-ONSET, WITH RETINITIS PIGMENTOSA, SENSORINEURAL HEARING LOSS, AND DEMYELINATING PERIPHERAL NEUROPATHY
Parent terms: is a autosomal recessive disease; is a sensorineural hearing loss; is a retinitis pigmentosa; is a neurodegenerative disease; is a neuropathy
